Relations of Homo sapiens STARD7 in MSigDB transcription factor motif sets, through Pathway Commons

STARD7 has its expression controlled by HNF1A; SP1; TP53.